negative regulation of mitotic DNA damage checkpoint
Aspergillus nidulans FGSC A4, Gene Ontology annotations

Any process that stops, prevents or reduces the frequency, rate or extent of mitotic DNA damage checkpoint.

Identifier: GO:1904290
Synonyms: down regulation of mitotic DNA damage checkpoint; down-regulation of mitotic DNA damage checkpoint; downregulation of mitotic DNA damage checkpoint
Parent terms: is a negative regulation of cell cycle process; is a positive regulation of mitotic cell cycle; is a regulation of mitotic DNA damage checkpoint; is a negative regulation of DNA damage checkpoint
Regulates: negatively regulates mitotic DNA damage checkpoint signaling
Aspect: biological process
Evidence codes: IEA electronic annotation

Genes annotated directly (1):
- ANIA_00103 (uncharacterized protein): involved in, IEA
